Immune System Diseases
Homo sapiens, Enrichr library DisGeNET

Set type: genes associated with a disease
Resource: https://www.disgenet.org

Genes (249):
ABCF1, ACP1, ADA, ADAM33, AIF1, AIRE, AKT1, ALB, ANKRD55, APCS, ARG1, ARHGAP31, ARL6IP5, ASS1, ATF5, ATXN2, BACH2, BATF, BLTP1, BMP1, BSG, BTNL2, C2, C4A, C4B,
C4B_2, CAMP, CCDC88B, CCL22, CCL3L1, CCR2, CCR6, CD247, CD28, CD40, CD40LG, CD46, CD74, CDR3, CDSN, CETN1, CFB, CFH, CISH, CLEC16A, CNR2, CSF2, CTLA4, CTSC, CX3CL1,
CXCR3, CXCR4, CYBB, DCLK3, DDX3Y, DDX6, DENND1B, DNER, DOCK8, DPP4, DUSP10, EGFR, EIF1AY, EIF2AK4, ELMO1, EPHB2, ESR1, ESRRA, ETS1, FAM107A, FAS, FCER1G, FCRL3, FHL3, FOXP1,
FOXP3, GATA3, GCY, GIMAP4, GIMAP5, GP6, GPANK1, GPSM3, GSDMB, GZMB, HAVCR2, HCG17, HCG18, HCG21, HCG9, HLA-C, HLA-DPB1, HLA-DQA1, HLA-DRB1, HLA-DRB4, HPN, HSPA1A, HSPA1B, HSPA4, HSPD1,
HTT, ICOS, ICOSLG, IFI16, IFIH1, IFNG, IKZF3, IL10, IL12A-AS1, IL13, IL17A, IL17D, IL19, IL1A, IL1B, IL2, IL21-AS1, IL23R, IL27, IL2RA, IL2RB, IL3, IL36A, IL4, IL5,
IL6, ISG20, KIF3A, KIF5A, KLF4, KLRB1, KLRC4-KLRK1, KLRG1, KLRK1, LCE3B, LCE3C, LEP, LINC00243, LINC01934, LPP, LRBA, MACIR, MAGEE1, MAPK1, MBL2, MICB, MIR146A, MIR183, MIR210, MMEL1,
MROH3P, MSH5, MSH5-SAPCD1, MTTP, NCF4, NLRP1, NLRP3, NOTCH4, NOX1, NR1I2, NTM, NUP85, ORAI1, ORMDL3, PAFAH1B1, PDCD1, PER1, PGPEP1, PHF19, PIK3CA, PIK3CB, PIK3CD, PIK3CG, PLEK, PLEKHA1,
PMP22, PNP, POMC, POU5F1, PRCP, PRRC2A, PSD3, PSORS1C1, PTPN2, PTPN22, PUS10, RAB27A, RAB6A, RBCK1, RBM45, RCAN1, REL, RHBDF2, SCGB1A1, SDC1, SEMA6A, SF3B1, SH2B3, SH2D1A, SOAT1,
SOCS3, SOD1, SPRED2, SRF, STAT1, STAT3, STAT4, STAT5B, STIM1, STXBP2, SYK, TAGAP, TBX21, TCF19, TET2, TFF3, THBS1, TIMD4, TIMP2, TLR4, TNF, TNFRSF13B, TNFSF13B, TNIP1, TRAF1,
TRBV20OR9-2, TREX1, TRIM31, TRIM31-AS1, TRPV1, TSBP1, TYK2, UBASH3A, UBE2L3, VARS2, VDR, VIPR2, VPREB1, VTN, WAS, WDTC1, WHR1, XBP1, XBP1P1, XIAP, YDJC, YWHAE, ZC3H12A, ZMIZ1
